Gene list: PMC6695603 F4
Species: Homo sapiens
Database: Enrichr library PFOCR Pathways 2023
Study: PMC6695603
Set type: genes read from a pathway figure of a published paper
Resource: https://pfocr.wikipathways.org/

Genes (9):
- AREG (amphiregulin)
- CCN1 (cellular communication network factor 1)
- CCN2 (cellular communication network factor 2)
- CDK1 (cyclin dependent kinase 1)
- CDK9 (cyclin dependent kinase 9)
- EGF (epidermal growth factor)
- EGFR (epidermal growth factor receptor)
- ERBB3 (erb-b2 receptor tyrosine kinase 3)
- ERBB4 (erb-b2 receptor tyrosine kinase 4)
